Organism: Homo sapiens
Source: HGNC gene groups

Members (14):
ABCA12, ABCA7, ABCA13, ABCA11P, ABCA5, ABCA4, ABCA6, ABCA17P, ABCA8, ABCA3, ABCA10, ABCA2, ABCA9, ABCA1

Gene group: ATP binding cassette subfamily A (ABCA)
References: PMID:8894702.
Identifier: HGNC group 805
Parent terms: subgroup of ATP binding cassette transporters (ABC)
